# ribosomal small subunit biogenesis

Organism: Macaca mulatta
Source: Gene Ontology annotations
Aspect: biological process
Evidence codes: IBA biological aspect of ancestor; IEA electronic annotation

A cellular process that results in the biosynthesis of constituent macromolecules, assembly, and arrangement of constituent parts of a small ribosomal subunit; includes transport to the sites of protein synthesis.

Genes annotated directly (1):
- LTV1 (LTV1 ribosome biogenesis factor): involved in, IEA; IBA

Genes annotated directly: involved in, IEA (55):
UTP14A, RPS11, UTP20, RPS19BP1, F6SX23, NOB1, NOL7, RPS4X, FBL, RCL1, TBL3, RPS27, RRP7A, RPS15, SNU13, EXOSC10, UTP15, KRR1, MPHOSPH10, NOP56, FSAF1, METTL17, RPS5, NOP14, UTP6,
UTP11, DNTTIP2, HEATR1, BMS1, WDR46, FCF1, RPS14, RPS28, WDR3, NOP58, RRP36, NGDN, DIMT1, NAT10, UTP18, RRP9, DHX37, AK6, RIOK1, RPS16, RPS13, NOC4L, UTP4, AATF, PWP2,
PDCD2, WDR75, EMG1, RIOK2, WDR43

Genes annotated directly: involved in, IBA (13):
- A0A1D5QKR8
- A0A5F7ZSP5
- A0A5F8A474
- A0A5F8A4L4
- A0A5F8AD93
- F6UCW2
- F7DC82
- LOC706087 (small ribosomal subunit protein eS12)
- LOC711318
- NOM1 (nucleolar protein with MIF4G domain 1)
- NPM1 (nucleophosmin 1)
- RPS7 (ribosomal protein S7)
- SURF6 (surfeit 6)

Genes annotated directly: involved in, IBA; IEA (5):
RPS9 NOL6 IMP4 IMP3 WDR36

Further genes annotated to more specific terms (35):
A0A1D5QMI1, A0A5F7ZPG1, ABT1, DCAF13, DDX52, ERAL1, KRI1, LOC698056, LOC698741, LSM6, MCAT, METTL15, NOA1, NOL10, NOL11, NOP9, PDCD11, POP1, PRKDC, RBFA, RIOK3, RPP40, RPS19, RPS21, RPSA,
RRS1, SLX9, SRFBP1, TFB1M, TRMT112, TSR1, TSR2, UTP23, UTP25, XRCC5

Identifier: GO:0042274
Synonyms: ribosomal small subunit biogenesis and assembly
Parent terms: is a ribonucleoprotein complex biogenesis; part of ribosome biogenesis
Child terms with annotated genes: ribosomal small subunit assembly (16); maturation of SSU-rRNA (54)
